PMC3924162 F2
Homo sapiens, Enrichr library PFOCR Pathways 2023

Study: PMC3924162
Set type: genes read from a pathway figure of a published paper
Resource: https://pfocr.wikipathways.org/

Genes (10):
EGF, GLI1, GLI2, GLI3, NANOG, NOTCH1, NOTCH2, SHH, SMO, SOX2
